Organism: Mus musculus
Source: miEAA, GO Annotations indirect mature

microRNAs (13):
mmu-miR-129-5p, mmu-miR-541-5p, mmu-miR-124-3p, mmu-miR-30e-5p, mmu-miR-466k, mmu-miR-466d-5p, mmu-miR-1897-5p, mmu-miR-466i-5p, mmu-miR-181a-5p, mmu-let-7b-5p, mmu-miR-3961, mmu-miR-1949, mmu-miR-466l-5p

microRNA set: regulation of basement membrane organization (GO:0110011)
